Organism: Homo sapiens
Source: Probes & Drugs

Targets (4):
- DRD1 (dopamine receptor D1): biochemical pActivity 5.17
- DRD2 (dopamine receptor D2): cellular pActivity 5.56
- DRD3 (dopamine receptor D3): cellular pActivity 5.21
- DRD4 (dopamine receptor D4): cellular pActivity 8.19

Compound: PD089929
